Organism: Mus musculus
Source: miEAA, GO Annotations indirect mature

microRNAs (33):
- mmu-miR-466k
- mmu-miR-129-5p
- mmu-miR-380-3p
- mmu-miR-139-5p
- mmu-miR-34a-3p
- mmu-miR-1b-3p
- mmu-miR-324-5p
- mmu-miR-125b-5p
- mmu-miR-200b-3p
- mmu-miR-326-3p
- mmu-miR-1958
- mmu-miR-466n-5p
- mmu-miR-1892
- mmu-miR-466d-5p
- mmu-miR-34c-5p
- mmu-miR-146a-3p
- mmu-miR-124-5p
- mmu-miR-146a-5p
- mmu-miR-17-5p
- mmu-miR-466h-5p
- mmu-miR-9-5p
- mmu-miR-466l-5p
- mmu-miR-466i-5p
- mmu-miR-26a-5p
- mmu-miR-34a-5p
- mmu-miR-669m-5p
- mmu-miR-146b-5p
- mmu-miR-145b
- mmu-miR-466m-5p
- mmu-miR-466j
- mmu-miR-1929-5p
- mmu-let-7b-5p
- mmu-miR-741-3p

microRNA set: left/right axis specification (GO:0070986)
